Organism: Homo sapiens
Source: Probes & Drugs

Targets (4):
- AKT3 (AKT serine/threonine kinase 3): inhibitor; biochemical pActivity 5.95
- COQ8A (coenzyme Q8A): inhibitor; biochemical pActivity 6.41
- NQO1 (NAD(P)H quinone dehydrogenase 1): inhibitor; biochemical pActivity 5.88
- CDK13 (cyclin dependent kinase 13): inhibitor; biochemical pActivity 5.79

Compound: GSK1379720A
